Gene class: Elevated expression in Fallopian tube cells (cell type (protein)) (part 1 of 2)
Species: Homo sapiens
Database: Human Protein Atlas

Genes (1079):
- SULF2 (sulfatase 2): (group enriched, 934261.4 Intensity)
- GAS2L2: (group enriched, 11714603.1 Intensity)
- PUS3 (pseudouridine synthase 3): (cell type enhanced, 421845.9 Intensity)
- LRRC23: (cell type enriched, 4968567.4 Intensity)
- RSBN1L: (group enriched, 670260.8 Intensity)
- ZFYVE27: (cell type enhanced, 190342.5 Intensity)
- ADAMTSL1: (cell type enhanced, 1427756.9 Intensity)
- SEL1L3: (group enriched, 56435.7 Intensity)
- POMT2: (group enriched, 15532232.4 Intensity)
- AVPI1: (cell type enhanced, 58457.5 Intensity)
- SPA17: (cell type enriched, 15952819.6 Intensity)
- TMEM237: (cell type enriched, 489675.8 Intensity)
- PRMT3: (cell type enhanced, 515659.1 Intensity)
- GRIN3B: (cell type enriched, 119003.1 Intensity)
- UBE2A: (group enriched, 204245.2 Intensity)
- HERC6: (cell type enriched, 67368.9 Intensity)
- ZNF618: (group enriched, 1251868.2 Intensity)
- CFAP68: (cell type enriched, 247126.9 Intensity)
- DNAI1: (cell type enriched, 13106172.0 Intensity)
- SLC28A3: (group enriched, 123084.1 Intensity)
- STK33: (cell type enhanced, 6803167.5 Intensity)
- CCDC32: (cell type enhanced, 426031.4 Intensity)
- ZMYND10: (cell type enriched, 7859313.9 Intensity)
- HGSNAT: (cell type enhanced, 422095.5 Intensity)
- PRAMEF17: (group enriched, 21039.3 Intensity)
- VWA3B: (cell type enriched, 4218714.6 Intensity)
- CEP126: (cell type enriched, 173890.9 Intensity)
- ZNHIT2: (group enriched, 524982.3 Intensity)
- XRCC4: (cell type enhanced, 141796.2 Intensity)
- RBM38: (group enriched, 599698.4 Intensity)
- DNAAF11: (group enriched, 2497473.6 Intensity)
- TADA3: (cell type enhanced, 214163.8 Intensity)
- DRC8 (dynein regulatory complex subunit 8): (cell type enriched, 817239.1 Intensity)
- CPLANE1: (cell type enriched, 329030.6 Intensity)
- SAMD15: (cell type enriched, 6603717.8 Intensity)
- FBXO4: (cell type enhanced, 4247195.5 Intensity)
- RNF215: (cell type enriched, 24176.0 Intensity)
- TBC1D22B: (cell type enhanced, 1029512.2 Intensity)
- TRMT10A: (group enriched, 246339.2 Intensity)
- CIB1: (group enriched, 2168590.5 Intensity)
- PRR29: (cell type enriched, 694843.9 Intensity)
- REM1: (cell type enhanced, 512985.4 Intensity)
- MAP7D3: (cell type enhanced, 645976.7 Intensity)
- MARVELD2: (group enriched, 374270.8 Intensity)
- NME9: (cell type enriched, 9233667.5 Intensity)
- DNAAF8: (cell type enriched, 1092111.3 Intensity)
- EYA2: (group enriched, 191066.8 Intensity)
- ULK4: (group enriched, 3869917.7 Intensity)
- GASK1A: (cell type enriched, 40780.4 Intensity)
- ZDHHC1: (cell type enriched, 50210.6 Intensity)
- BCORL1: (cell type enhanced, 948756.4 Intensity)
- HMGA2: (group enriched, 236815.2 Intensity)
- SPICE1: (cell type enriched, 3292450.5 Intensity)
- CASTOR1 (cytosolic arginine sensor for mTORC1 subunit 1): (cell type enhanced, 330616.2 Intensity)
- CCDC78: (cell type enriched, 4570937.0 Intensity)
- CEP57L1: (cell type enriched, 21274.5 Intensity)
- CATSPERB: (cell type enriched, 336050.9 Intensity)
- STING1: (cell type enhanced, 23750705.1 Intensity)
- ZCCHC12: (group enriched, 1520920.2 Intensity)
- IFT20: (cell type enriched, 1362979.0 Intensity)
- UNC79: (group enriched, 4110379.7 Intensity)
- ARHGAP26: (group enriched, 6737572.7 Intensity)
- SPAG1: (cell type enriched, 5093135.2 Intensity)
- OFD1: (cell type enhanced, 12712920.5 Intensity)
- GALM: (group enriched, 71014364.6 Intensity)
- KIFC3: (cell type enhanced, 620968.0 Intensity)
- ROR2: (group enriched, 505053.4 Intensity)
- APOBEC3B: (group enriched, 69956.3 Intensity)
- CREB3L4: (cell type enriched, 6593.0 Intensity)
- CFAP54: (cell type enriched, 2004009.0 Intensity)
- BTBD9: (cell type enhanced, 274090.0 Intensity)
- ISYNA1: (cell type enhanced, 75415455.4 Intensity)
- DYNLT5: (cell type enriched, 896581.9 Intensity)
- THBS3 (thrombospondin 3): (group enriched, 529617.3 Intensity)
- SMIM22: (cell type enriched, 523704.1 Intensity)
- HELB: (cell type enhanced, 88535.5 Intensity)
- EYA4: (group enriched, 418814.4 Intensity)
- FLVCR1: (cell type enriched, 113118.2 Intensity)
- DUS1L: (cell type enhanced, 159827.7 Intensity)
- RANBP17: (group enriched, 40826.2 Intensity)
- SFI1: (group enriched, 499146.2 Intensity)
- DRC11: (cell type enriched, 2663715.1 Intensity)
- BNC2: (group enriched, 419131.1 Intensity)
- DNAH3: (group enriched, 914984.1 Intensity)
- HK2: (cell type enhanced, 7924655.3 Intensity)
- CILK1: (cell type enriched, 473837.2 Intensity)
- SAXO6: (cell type enriched, 43065864.1 Intensity)
- TBC1D20: (group enriched, 354998.1 Intensity)
- PNMT: (cell type enriched, 334993.4 Intensity)
- PKHD1L1: (group enriched, 24262068.7 Intensity)
- SH3TC1 (SH3 domain and tetratricopeptide repeats 1): (cell type enhanced, 13009255.9 Intensity)
- DNAJB13 (DnaJ heat shock protein family (Hsp40) member B13): (cell type enriched, 12535350.8 Intensity)
- ALG10: (group enriched, 1123411.3 Intensity)
- ZNF614 (zinc finger protein 614): (group enriched, 222129.8 Intensity)
- MATCAP1: (group enriched, 1053617.7 Intensity)
- ALMS1: (group enriched, 4417893.1 Intensity)
- ALKBH8: (group enriched, 38006.5 Intensity)
- TESMIN: (cell type enhanced, 351494.9 Intensity)
- BBS4: (cell type enhanced, 2960636.0 Intensity)
- CEACAM16: (group enriched, 159739.0 Intensity)
- USP21: (cell type enhanced, 2785392.4 Intensity)
- PLCB4: (cell type enhanced, 10277059.9 Intensity)
- CFAP410: (cell type enhanced, 2564896.9 Intensity)
- THNSL2: (group enriched, 1831988.9 Intensity)
- EEF1AKMT1: (group enriched, 213823.3 Intensity)
- PROSER3: (group enriched, 67577.9 Intensity)
- SIRT6: (cell type enhanced, 263103.8 Intensity)
- SPATA24: (cell type enriched, 20867.6 Intensity)
- RGS22: (cell type enriched, 4973265.8 Intensity)
- B9D1: (cell type enriched, 3435700.2 Intensity)
- FBXW9: (cell type enriched, 66208831.7 Intensity)
- DRC9: (cell type enriched, 11958510.6 Intensity)
- RPF1: (cell type enhanced, 917474.2 Intensity)
- MISP: (group enriched, 2350595.3 Intensity)
- CCDC8: (cell type enhanced, 3173081.8 Intensity)
- VGLL4: (group enriched, 1782426.2 Intensity)
- IFT43: (cell type enriched, 2545844.7 Intensity)
- ZNF462: (group enriched, 200139.4 Intensity)
- ODAD1: (cell type enriched, 34823424.4 Intensity)
- CFAP298: (cell type enriched, 8381794.0 Intensity)
- MORN3: (cell type enriched, 321587.6 Intensity)
- KIAA1549: (cell type enhanced, 1304252.6 Intensity)
- VWA2: (group enriched, 3854429.2 Intensity)
- KDM4A: (group enriched, 70689.2 Intensity)
- EXD3 (exonuclease 3'-5' domain containing 3): (cell type enhanced, 162089.5 Intensity)
- DYDC2: (cell type enriched, 5488000.2 Intensity)
- DNAI7: (cell type enriched, 960127.5 Intensity)
- CEP83 (centrosomal protein 83): (cell type enriched, 4855001.5 Intensity)
- MAML2: (cell type enhanced, 335046.9 Intensity)
- CAMKMT: (cell type enhanced, 48068.6 Intensity)
- CDHR4: (cell type enriched, 103588.4 Intensity)
- ASRGL1: (cell type enriched, 42899731.2 Intensity)
- LZTFL1 (leucine zipper transcription factor like 1): (cell type enhanced, 25387310.5 Intensity)
- ZNF446: (cell type enhanced, 307452.3 Intensity)
- ZBTB2: (cell type enriched, 9309.8 Intensity)
- CPXM1: (group enriched, 1895564.0 Intensity)
- DNAI2 (dynein axonemal intermediate chain 2): (cell type enriched, 10831371.8 Intensity)
- TP73: (cell type enriched, 12200.0 Intensity)
- SLC2A10: (group enriched, 152080.3 Intensity)
- CFAP90: (cell type enriched, 1802499.2 Intensity)
- SHF: (group enriched, 356291.9 Intensity)
- ZC3H7A (zinc finger CCCH-type containing 7A): (cell type enhanced, 393316.3 Intensity)
- CFAP210: (cell type enriched, 7942806.4 Intensity)
- POC5: (group enriched, 7965241.2 Intensity)
- JHY: (cell type enriched, 1365780.6 Intensity)
- WDR25: (cell type enhanced, 2835369.2 Intensity)
- DAW1: (cell type enriched, 2765349.2 Intensity)
- RITA1: (cell type enriched, 1493440.1 Intensity)
- CEP43: (cell type enhanced, 4039035.1 Intensity)
- ANKEF1: (cell type enriched, 1175160.7 Intensity)
- ZNF879: (cell type enriched, 986326.5 Intensity)
- SEPTIN14: (cell type enriched, 36462.7 Intensity)
- SOX3: (cell type enriched, 252663.1 Intensity)
- TEX28: (group enriched, 25729.5 Intensity)
- DVL1: (cell type enhanced, 531588.8 Intensity)
- KLHL27: (cell type enriched, 1219730.3 Intensity)
- STPG1: (cell type enriched, 457134.6 Intensity)
- CETN3: (cell type enhanced, 1616094.0 Intensity)
- CFAP206: (cell type enriched, 1891998.4 Intensity)
- CLGN: (group enriched, 5542927.7 Intensity)
- ANKRD45: (group enriched, 2321814.6 Intensity)
- MAP9 (microtubule associated protein 9): (group enriched, 752377.6 Intensity)
- SINHCAF: (group enriched, 342084.0 Intensity)
- ZFP36L1: (cell type enhanced, 1002363.1 Intensity)
- CALCB: (cell type enriched, 17393.0 Intensity)
- RERG (RAS like estrogen regulated growth inhibitor): (group enriched, 447136.3 Intensity)
- FOXD4L4: (cell type enriched, 18332.7 Intensity)
- TMEM86A: (group enriched, 53939.4 Intensity)
- CCDC89: (cell type enriched, 52521.3 Intensity)
- CEP135: (cell type enriched, 38865390.4 Intensity)
- ANKMY1: (cell type enriched, 1009644.5 Intensity)
- LOXHD1: (cell type enriched, 237285.6 Intensity)
- PAXIP1 (PAX interacting protein 1): (cell type enhanced, 174744.2 Intensity)
- TTC12: (cell type enriched, 5193965.7 Intensity)
- CIMIP5 (ciliary microtubule inner protein 5): (cell type enriched, 3043593.0 Intensity)
- VMAC: (group enriched, 1139300.4 Intensity)
- CEP164 (centrosomal protein 164): (group enriched, 2044841.3 Intensity)
- PREX2: (group enriched, 114893.9 Intensity)
- ZNF518B: (group enriched, 69481.1 Intensity)
- C6orf118: (cell type enriched, 2582923.4 Intensity)
- IBTK: (cell type enhanced, 181363.8 Intensity)
- TRAF4: (cell type enriched, 63263.1 Intensity)
- FZD3: (group enriched, 80087.3 Intensity)
- MRPL30: (group enriched, 96980.0 Intensity)
- CLDN3: (cell type enhanced, 4765388.5 Intensity)
- TNRC18 (trinucleotide repeat containing 18): (cell type enriched, 5669731.7 Intensity)
- DNAJB6: (cell type enhanced, 41338391.7 Intensity)
- MAP10: (cell type enriched, 3762.7 Intensity)
- RPP14: (cell type enhanced, 124493.9 Intensity)
- TEDC1: (cell type enhanced, 101732.6 Intensity)
- ARMH1: (cell type enriched, 634657.0 Intensity)
- PIH1D2: (cell type enriched, 621112.4 Intensity)
- EEF1AKMT2 (EEF1A lysine methyltransferase 2): (group enriched, 251904.4 Intensity)
- C11orf16: (cell type enriched, 2210230.5 Intensity)
- ITGA9: (cell type enhanced, 707288.6 Intensity)
- CIMAP1B: (cell type enriched, 77948184.8 Intensity)
- TRAF7: (group enriched, 3524264.3 Intensity)
- OSBPL7: (group enriched, 11855.8 Intensity)
- TRAF3IP2: (cell type enhanced, 606018.2 Intensity)
- DNALI1: (cell type enriched, 11568863.9 Intensity)
- BCL9: (cell type enhanced, 1004111.8 Intensity)
- TCHP: (cell type enriched, 1805378.6 Intensity)
- GUCY2C: (group enriched, 65761.1 Intensity)
- DNAAF2: (cell type enriched, 7338789.3 Intensity)
- CCDC33: (cell type enriched, 1184054.5 Intensity)
- DNAAF5: (cell type enhanced, 25195319.2 Intensity)
- CRACDL: (group enriched, 1739351.4 Intensity)
- SPATA21: (cell type enriched, 109167.3 Intensity)
- ZNF738: (cell type enriched, 159472.0 Intensity)
- ZNF559 (zinc finger protein 559): (group enriched, 118122.1 Intensity)
- CEP95: (cell type enriched, 3519157.6 Intensity)
- KMT2C: (cell type enhanced, 325996.9 Intensity)
- UBTD1: (group enriched, 197772.9 Intensity)
- EID2: (cell type enriched, 771322.6 Intensity)
- HSF1: (cell type enhanced, 8252894.5 Intensity)
- STOML1 (stomatin like 1): (group enriched, 1227695.8 Intensity)
- CCDC81: (cell type enriched, 463684.3 Intensity)
- SCLT1: (cell type enriched, 2774972.7 Intensity)
- LRP2BP: (cell type enriched, 330133.5 Intensity)
- KAT6B: (group enriched, 209872.3 Intensity)
- CELSR1: (cell type enhanced, 5264302.7 Intensity)
- ARL13B: (cell type enriched, 1096749.8 Intensity)
- CEP85L: (cell type enhanced, 8035.5 Intensity)
- TRPC4: (group enriched, 4048.6 Intensity)
- MLF1: (cell type enriched, 51551241.4 Intensity)
- AHI1: (cell type enriched, 907939.0 Intensity)
- CFAP46: (cell type enriched, 3840289.5 Intensity)
- PTPRK: (cell type enhanced, 4234427.7 Intensity)
- DEPTOR: (cell type enhanced, 6717490.2 Intensity)
- CCDC157: (cell type enriched, 1248336.2 Intensity)
- CDK20: (group enriched, 331525.0 Intensity)
- PLEKHG7: (cell type enriched, 6441.1 Intensity)
- TENT4B: (group enriched, 1067794.7 Intensity)
- NTN1: (group enriched, 687545.6 Intensity)
- B4GALT4: (group enriched, 750072.3 Intensity)
- ZMYND12: (cell type enriched, 2624226.2 Intensity)
- FAM228B: (cell type enriched, 24632.2 Intensity)
- ZNF511: (cell type enriched, 66417.1 Intensity)
- EPS8L1 (EPS8 signaling adaptor L1): (group enriched, 14177167.4 Intensity)
- ANKRD52: (cell type enhanced, 330053.1 Intensity)
- CDC16: (cell type enhanced, 1212240.6 Intensity)
- SANBR: (group enriched, 161441.2 Intensity)
- CCDC138: (group enriched, 264930.2 Intensity)
- ODF2L: (cell type enriched, 1600871.0 Intensity)
- CLNS1A: (cell type enhanced, 4724445.8 Intensity)
- GSTA3: (group enriched, 3167575.9 Intensity)
- C20orf96: (cell type enriched, 234466.8 Intensity)
- SPATA7: (cell type enriched, 2447603.4 Intensity)
- RSPH4A: (cell type enriched, 24870931.1 Intensity)
- ZNF516: (group enriched, 80509.7 Intensity)
- HSBP1: (cell type enhanced, 8293987.4 Intensity)
- ZNF474: (cell type enriched, 5721.7 Intensity)
- ANKFN1: (cell type enriched, 216964.8 Intensity)
- FAM221A: (group enriched, 148182.1 Intensity)
- CIMIP2C: (cell type enriched, 2145967.9 Intensity)
- GADD45GIP1: (group enriched, 1420888.8 Intensity)
- RARA: (cell type enriched, 159336.0 Intensity)
- CCDC15: (cell type enriched, 199222.2 Intensity)
- IFT56: (cell type enriched, 17202466.1 Intensity)
- ACYP1: (cell type enhanced, 10019184.3 Intensity)
- ODAD2: (cell type enriched, 11690670.0 Intensity)
- TMEM35B: (group enriched, 46074474.9 Intensity)
- PIERCE1: (cell type enriched, 3074835.4 Intensity)
- HEATR4: (cell type enriched, 214057.9 Intensity)
- GMPR (guanosine monophosphate reductase): (cell type enhanced, 17256901.0 Intensity)
- PASD1: (cell type enriched, 15348.9 Intensity)
- YAE1: (group enriched, 256144.4 Intensity)
- ORMDL2: (cell type enhanced, 642501.8 Intensity)
- KCTD3: (cell type enhanced, 246649.6 Intensity)
- PGGHG: (group enriched, 29562.1 Intensity)
- CIMAP3 (ciliary microtubule associated protein 3): (cell type enriched, 221166.0 Intensity)
- FBF1: (cell type enriched, 805709.4 Intensity)
- POP5: (group enriched, 236968.4 Intensity)
- KCTD10: (group enriched, 61276.0 Intensity)
- NWD1: (cell type enriched, 105684.9 Intensity)
- GYG2: (group enriched, 604253.3 Intensity)
- DNAI4: (cell type enriched, 2424797.2 Intensity)
- SPAG17: (group enriched, 1586831.1 Intensity)
- PRICKLE3: (group enriched, 96357.4 Intensity)
- GRAMD1C: (group enriched, 168535.9 Intensity)
- RGP1: (cell type enhanced, 1354375.1 Intensity)
- KIAA1210: (group enriched, 775271.7 Intensity)
- IFT81: (cell type enriched, 12817270.1 Intensity)
- MED9 (mediator complex subunit 9): (group enriched, 110016.8 Intensity)
- KMT5B (lysine methyltransferase 5B): (group enriched, 3339.4 Intensity)
- AR: (cell type enhanced, 637618.5 Intensity)
- SH3RF3: (cell type enriched, 9037.3 Intensity)
- ENKD1: (cell type enriched, 4835077.5 Intensity)
- CCND1: (cell type enriched, 6929.9 Intensity)
- CFAP251: (cell type enriched, 5351258.5 Intensity)
- CIBAR2: (cell type enriched, 4420061.1 Intensity)
- CAPS: (cell type enriched, 716156286.4 Intensity)
- USP36: (group enriched, 753738.3 Intensity)
- TPPP3: (cell type enhanced, 301865321.1 Intensity)
- PCGF2 (polycomb group ring finger 2): (group enriched, 146843.7 Intensity)
- CFAP57: (group enriched, 11196073.7 Intensity)
- CEP250: (group enriched, 2628268.5 Intensity)
- SSNA1: (cell type enhanced, 1897430.9 Intensity)
- MED11: (group enriched, 245975.9 Intensity)
- CCDC146: (cell type enriched, 6659865.8 Intensity)
- RIOK1: (cell type enhanced, 173869.4 Intensity)
- NEK11 (NIMA related kinase 11): (cell type enriched, 143036.1 Intensity)
- CEP131: (cell type enhanced, 9035894.3 Intensity)
- CEP15: (group enriched, 50661.3 Intensity)
- DNAAF1: (cell type enriched, 2012863.2 Intensity)
- STIL: (group enriched, 887051.5 Intensity)
- MUC16: (cell type enriched, 223651.4 Intensity)
- ZXDC: (group enriched, 3374.8 Intensity)
- LHFPL6: (cell type enriched, 21202.5 Intensity)
- CCDC39: (cell type enriched, 10235714.6 Intensity)
- SDCCAG8: (cell type enriched, 1199617.9 Intensity)
- IQCK: (cell type enriched, 439197.0 Intensity)
- CDKL1: (group enriched, 447757.6 Intensity)
- ATP8B1: (group enriched, 2486556.5 Intensity)
- CCDC112: (cell type enriched, 221991.0 Intensity)
- PACRG: (cell type enriched, 22411223.7 Intensity)
- AKAP19: (cell type enriched, 187216.3 Intensity)
- PPOX: (cell type enhanced, 35160499.4 Intensity)
- FUT8: (cell type enhanced, 6154670.7 Intensity)
- RAB36: (group enriched, 722401.6 Intensity)
- DUSP19: (cell type enhanced, 208335.2 Intensity)
- FANCL: (group enriched, 31899.7 Intensity)
- C16orf96: (cell type enriched, 190117.6 Intensity)
- FAM47E: (cell type enriched, 6431.5 Intensity)
- WDR86: (cell type enriched, 35736.3 Intensity)
- SCUBE2: (cell type enriched, 4628126.4 Intensity)
- CROCC2: (cell type enriched, 668807816.7 Intensity)
- ANXA13: (group enriched, 50207296.6 Intensity)
- STMND1: (cell type enriched, 2410169.5 Intensity)
- SGIP1: (group enriched, 118305434.6 Intensity)
- SACK1F: (group enriched, 372199.1 Intensity)
- EFNB2: (cell type enhanced, 83534.7 Intensity)
- SH2D3A: (cell type enhanced, 207320.9 Intensity)
- YDJC: (cell type enhanced, 59262.7 Intensity)
- ZNF273: (group enriched, 6844.4 Intensity)
- IL20RA: (cell type enriched, 102593.8 Intensity)
- TCP10L: (cell type enriched, 279630.9 Intensity)
- CCDC160: (cell type enriched, 20751.7 Intensity)
- BLTP3B: (group enriched, 6315889.8 Intensity)
- CCDC74B: (cell type enriched, 29244.8 Intensity)
- GOLGA8K: (cell type enriched, 25691.4 Intensity)
- LRRIQ1: (cell type enriched, 206468.4 Intensity)
- CCDC170: (cell type enriched, 71962774.7 Intensity)
- TBC1D32: (group enriched, 214269.1 Intensity)
- CDK5RAP2: (cell type enhanced, 751927.6 Intensity)
- ZNF280D: (group enriched, 91858.5 Intensity)
- JADE1: (group enriched, 93778.2 Intensity)
- APH1B: (cell type enhanced, 37793.8 Intensity)
- CRISP3: (group enriched, 1947503.6 Intensity)
- AK9: (cell type enriched, 27358930.0 Intensity)
- CIMAP2 (ciliary microtubule associated protein 2): (group enriched, 33490.6 Intensity)
- EFHC1: (cell type enriched, 36698634.2 Intensity)
- ARMC3: (cell type enriched, 7844740.9 Intensity)
- AGR2: (group enriched, 207683639.2 Intensity)
- BLZF1: (group enriched, 295038.4 Intensity)
- STYXL1 (serine/threonine/tyrosine interacting like 1): (cell type enriched, 12113092.1 Intensity)
- BTN3A3: (cell type enhanced, 5594468.8 Intensity)
- ZBED8: (group enriched, 135081.5 Intensity)
- SLITRK5: (group enriched, 436117.8 Intensity)
- ROPN1L: (cell type enriched, 16668522.0 Intensity)
- IFT88: (cell type enriched, 19746931.4 Intensity)
- SYF2: (cell type enhanced, 80526.9 Intensity)
- KIF24: (cell type enriched, 164977.2 Intensity)
- GLB1L (galactosidase beta 1 like): (group enriched, 128065.5 Intensity)
- FBXW8: (cell type enhanced, 931365.0 Intensity)
- CEP290: (cell type enriched, 17728316.4 Intensity)
- POC1B: (cell type enriched, 10146272.1 Intensity)
- HSPA6: (group enriched, 11642310.8 Intensity)
- SPAG16: (cell type enriched, 67373.7 Intensity)
- PIWIL3: (group enriched, 2307902.4 Intensity)
- KIAA0753 (KIAA0753): (group enriched, 428219.6 Intensity)
- FBXO6: (cell type enhanced, 186686.4 Intensity)
- ITGB4: (group enriched, 62044900.8 Intensity)
- TMEM231: (cell type enriched, 32400604.3 Intensity)
- DNAH10 (dynein axonemal heavy chain 10): (cell type enriched, 6602257.3 Intensity)
- TPGS1: (group enriched, 2292054.4 Intensity)
- MEIS1: (group enriched, 2981409.1 Intensity)
- LRRC43: (cell type enriched, 366426.6 Intensity)
- PRRT1B: (group enriched, 84799.2 Intensity)
- NFYB: (cell type enhanced, 795638.4 Intensity)
- PNO1: (cell type enhanced, 2346357.2 Intensity)
- PRSS12 (serine protease 12): (group enriched, 190412.1 Intensity)
- LRRC38: (group enriched, 181528.1 Intensity)
- TGM2: (cell type enhanced, 443947057.4 Intensity)
- C9orf152 (chromosome 9 open reading frame 152): (cell type enriched, 158204.3 Intensity)
- MYLK3 (myosin light chain kinase 3): (cell type enhanced, 25596773.2 Intensity)
- TMC5: (group enriched, 2456563.6 Intensity)
- ELK4: (cell type enriched, 268814.2 Intensity)
- DEDD: (group enriched, 189901.6 Intensity)
- GALNT4: (group enriched, 4739862.0 Intensity)
- CABP7: (cell type enriched, 513563.5 Intensity)
- SOX17: (cell type enriched, 958638.4 Intensity)
- IFT46: (cell type enriched, 7418890.0 Intensity)
- CFAP184: (cell type enriched, 2417361.3 Intensity)
- EMX2: (cell type enhanced, 215010.6 Intensity)
- CLXN: (cell type enriched, 7076669.2 Intensity)
- TEX9 (testis expressed 9): (cell type enriched, 77273.3 Intensity)
- TNK1: (group enriched, 45934.6 Intensity)
- DOK7: (group enriched, 334367.8 Intensity)
- ZNF423: (cell type enriched, 123302.4 Intensity)
- EIF2AK3: (cell type enhanced, 593093.3 Intensity)
- MSI1: (group enriched, 13937.7 Intensity)
- USF1: (cell type enriched, 455125.0 Intensity)
- SLC39A6: (cell type enhanced, 1363637.0 Intensity)
- CATIP: (cell type enriched, 333212.4 Intensity)
- TMED6: (group enriched, 5823935.1 Intensity)
- CCDC191: (cell type enriched, 185002.8 Intensity)
- PODN: (group enriched, 2104216.7 Intensity)
- CBY1: (cell type enriched, 2144972.0 Intensity)
- CCDC13: (cell type enriched, 2968505.4 Intensity)
- PKP2: (group enriched, 176691611.9 Intensity)
- EFCAB5: (group enriched, 1220525.5 Intensity)
- KIAA1328: (group enriched, 6713.6 Intensity)
- ARMC9: (cell type enhanced, 1967435.3 Intensity)
- PROM1: (cell type enhanced, 149743.0 Intensity)
- FAM216B: (cell type enriched, 832220.2 Intensity)
- KIF19: (cell type enriched, 4743722.9 Intensity)
- BBS7: (cell type enhanced, 2628009.8 Intensity)
- CAMLG: (cell type enhanced, 4528476.6 Intensity)
- CFAP157: (cell type enriched, 6497582.7 Intensity)
- IFT172: (cell type enriched, 40460479.4 Intensity)
- NPHP1: (cell type enriched, 5538976.1 Intensity)
- SPRYD3: (group enriched, 2584282.2 Intensity)
- LRP2: (group enriched, 392525918.8 Intensity)
- SLC27A6: (group enriched, 5493927.6 Intensity)
- WDR19: (cell type enriched, 20515823.0 Intensity)
- MGAT5: (cell type enhanced, 470930.4 Intensity)
- ALDH3B1: (group enriched, 44442015.8 Intensity)
- FABP6 (fatty acid binding protein 6): (cell type enriched, 10798363.2 Intensity)
- HLA-C: (cell type enhanced, 2982920.9 Intensity)
- MDH1B: (cell type enriched, 2120539.8 Intensity)
- RANGRF: (group enriched, 144340.8 Intensity)
- IFTAP: (cell type enriched, 109295.6 Intensity)
- CFAP53: (group enriched, 5117584.0 Intensity)
- ZNF816: (cell type enriched, 59307.9 Intensity)
- FZD6: (cell type enriched, 713739.3 Intensity)
- TMCO6: (group enriched, 58984.4 Intensity)
- NPRL2: (cell type enhanced, 473318.8 Intensity)
- KIF9: (cell type enriched, 1571825.7 Intensity)
- IFT74 (intraflagellar transport 74): (cell type enriched, 18617259.9 Intensity)
- NRIP1: (cell type enhanced, 45724.2 Intensity)
- LRRC34: (cell type enriched, 1355082.5 Intensity)
- LRRC45: (cell type enriched, 26509190.9 Intensity)
- GEMIN8: (group enriched, 127169.8 Intensity)
- ADCY3: (cell type enhanced, 108978.6 Intensity)
- FAM89B (family with sequence similarity 89 member B): (cell type enhanced, 201766.9 Intensity)
- ABCC4: (cell type enhanced, 26621772.0 Intensity)
- LRRC46: (cell type enriched, 17509213.9 Intensity)
- IFT140: (cell type enriched, 57366024.5 Intensity)
- SPDEF: (cell type enriched, 737464.3 Intensity)
- LRIF1: (cell type enhanced, 52765.5 Intensity)
- LRRC18 (leucine rich repeat containing 18): (cell type enriched, 511601.7 Intensity)
- PIERCE2 (piercer of microtubule wall 2): (cell type enriched, 1726458.7 Intensity)
- GCLC: (cell type enhanced, 59730316.8 Intensity)
- RFX2 (regulatory factor X2): (cell type enriched, 3944420.3 Intensity)
- SAXO4: (cell type enriched, 1744214.6 Intensity)
- DCTPP1: (cell type enhanced, 3929962.1 Intensity)
- GON4L: (cell type enhanced, 295888.7 Intensity)
- RSPH9: (cell type enriched, 38142347.2 Intensity)
- CDC20B: (cell type enriched, 40527.9 Intensity)
- KDM3A: (group enriched, 115295.9 Intensity)
- MTMR8: (cell type enriched, 110148.2 Intensity)
- CFAP91: (group enriched, 1869430.3 Intensity)
- HECTD2: (group enriched, 79170.6 Intensity)
- PLEKHH3: (group enriched, 1762199.1 Intensity)
- CTSO: (cell type enhanced, 148632.2 Intensity)
- C2CD3: (group enriched, 3106569.4 Intensity)
- RHPN2: (cell type enhanced, 7957261.5 Intensity)
- DNAI3: (cell type enriched, 615487.8 Intensity)
- TBC1D31: (group enriched, 4520233.6 Intensity)
- KIAA0586: (cell type enriched, 641025.0 Intensity)
- ERICH3: (cell type enriched, 83646336.3 Intensity)
- B9D2: (cell type enriched, 1650224.5 Intensity)
- AK7: (cell type enriched, 13044671.3 Intensity)
- EXTL3: (group enriched, 2289620.9 Intensity)
- NOXA1: (cell type enhanced, 662446.4 Intensity)
- NUDT15: (cell type enhanced, 175393.9 Intensity)
- TCTN1: (group enriched, 2075069.7 Intensity)
- CARD16: (group enriched, 2150846.3 Intensity)
- CCDC14: (group enriched, 59633.1 Intensity)
- WDR54: (cell type enriched, 21792110.0 Intensity)
- FBXO16: (group enriched, 397150.5 Intensity)
- DNAH8: (cell type enriched, 1202658.6 Intensity)
- CFAP58: (group enriched, 14244905.0 Intensity)
- TMEM67: (cell type enriched, 2479263.8 Intensity)
- CDC50B: (group enriched, 535605.9 Intensity)
- TRMT2B: (group enriched, 409808.2 Intensity)
- CFAP61: (cell type enriched, 4333048.7 Intensity)
- CCHCR1: (group enriched, 1632645.4 Intensity)
- C22orf15: (cell type enriched, 220817.2 Intensity)
- RIBC2: (cell type enriched, 13464539.6 Intensity)
- WRAP73: (group enriched, 8612234.5 Intensity)
- FMN1: (group enriched, 1590200.2 Intensity)
- PLPP2 (phospholipid phosphatase 2): (cell type enhanced, 1522381.2 Intensity)
- TSGA10: (cell type enriched, 73963244.5 Intensity)
- CDR2L: (group enriched, 462618.8 Intensity)
- TTC34: (group enriched, 2864799.9 Intensity)
- HES6: (cell type enriched, 8268.6 Intensity)
- CLOCK: (group enriched, 1499062.0 Intensity)
- RCAN3: (cell type enhanced, 28658.4 Intensity)
- DNAH11: (cell type enriched, 18736125.2 Intensity)
- DRC10: (cell type enriched, 14757151.5 Intensity)
- PGR: (group enriched, 5035189.6 Intensity)
- TOR2A: (cell type enhanced, 288428.9 Intensity)
- HKDC1: (cell type enhanced, 19221057.0 Intensity)
- CFAP119: (cell type enriched, 932137.8 Intensity)
- AGR3: (group enriched, 43038039.0 Intensity)
- SLC1A5: (cell type enhanced, 9721532.6 Intensity)
- HHAT: (cell type enriched, 114462.6 Intensity)
- DENND5A: (cell type enhanced, 1124076.8 Intensity)
- CCDC198: (cell type enriched, 10709.0 Intensity)
- CCSER1: (group enriched, 746710.0 Intensity)
- NPIPB13: (group enriched, 29920.8 Intensity)
- CETN2: (cell type enriched, 6755851.3 Intensity)
- CPLANE2: (cell type enriched, 93923.4 Intensity)
- APOBEC4: (cell type enriched, 84790.4 Intensity)
- PDGFRA: (cell type enhanced, 84363.7 Intensity)
- ANKRD26: (cell type enriched, 13490.3 Intensity)
- ZNF189: (cell type enhanced, 1586751.1 Intensity)
- SIMC1: (group enriched, 90890.9 Intensity)
- CFAP43: (group enriched, 1158533.3 Intensity)
- MBTD1: (cell type enhanced, 179051.0 Intensity)
- HIPK2: (cell type enriched, 5172.2 Intensity)
- PASK: (cell type enhanced, 3785673.8 Intensity)
- ZBBX: (cell type enriched, 1090235.2 Intensity)
- GPBP1: (group enriched, 60772.6 Intensity)
- MNS1: (cell type enriched, 7240605.4 Intensity)
- IRAK1BP1: (cell type enriched, 1997461.0 Intensity)
- TEX10 (testis expressed 10): (group enriched, 11030832.4 Intensity)
- CLIC6: (cell type enhanced, 158812497.8 Intensity)
- TAB3: (group enriched, 488516.1 Intensity)
- CCDC17: (cell type enriched, 20598918.9 Intensity)
- DLG5: (cell type enhanced, 795242.4 Intensity)
- C4orf33: (cell type enhanced, 1953509.8 Intensity)
- SMPD2: (cell type enhanced, 10804125.7 Intensity)
- SPAG6: (cell type enriched, 70469763.1 Intensity)
- WDR93: (cell type enriched, 219890.2 Intensity)
- TBC1D8: (cell type enhanced, 1275387.2 Intensity)
- POC1A: (cell type enriched, 1967711.9 Intensity)
- ENO4: (cell type enriched, 387048.3 Intensity)
- LRRC49: (cell type enhanced, 1174893.5 Intensity)
- METRN (meteorin, glial cell differentiation regulator): (group enriched, 745491.4 Intensity)
- AK8 (adenylate kinase 8): (cell type enriched, 11914409.6 Intensity)
